Disease: congenital myopathy 10A
Species: Rattus norvegicus
Database: Alliance of Genome Resources disease annotations
Description: A congenital myopathy characterized by proximal and generalized muscle weakness, respiratory difficulties, joint contractures, and scoliosis that has material basis in homozygous or compound heterozygous mutation in MEGF10 on chromosome 5q23.2.
Identifier: DOID:0111333
Synonyms: CMYO10A; CMYP10A; congenital myopathy 10A, severe variant; early-onset myopathy-areflexia-respiratory distress-dysphagia syndrome; EMARDD; MEGF10-related myopathy
Parent terms: is a autosomal recessive disease; is a congenital myopathy; is a Deglutition Disorders; is a Respiration Disorders; is a Abnormal Reflexes
Evidence codes: IEA electronic annotation

Associated genes (1):
- Megf10 (multiple EGF-like domains 10): implicated via orthology, IEA based on MEGF10 (Hsa)
